Organism: Homo sapiens
Source: Enrichr library Rare Diseases AutoRIF ARCHS4 Predictions
Set type: genes associated with a disease
Resource: https://amp.pharm.mssm.edu/geneshot/

Genes (200):
ABCA2, ABCG8, ACAP3, ACSM5, ADAM11, ADH6, AFM, AGAP3, AGPAT3, AGT, AGXT, ALB, ALDH4A1, AMBP, ANG, ANGPTL3, AOX1, APOA5, APOC1, APOC4-APOC2, APOH, ARHGAP35, ARHGEF10L, ARHGEF11, ARHGEF25,
ASGR2, ASPNAT, ATG9A, ATN1, ATP2A2, ATP6V0A1, ATRN, BCL2L2, BOK, BRSK1, C2orf72, C4A, C4B, C4BPA, C5, C8A, C8B, CD81, CDC42BPB, CDK18, CEP170B, CFB, CFHR5, CHRD, CLIP2,
CLPTM1, CLSTN3, CLUH, COBL, CPB2, CPLX2, CTIF, CYP2C8, CYP2C9, CYP4A11, DAB2IP, DCTN1, DLG4, DNAJB2, DNM1, DPYS, DUSP3, DVL1, EPB41L1, EPHX1, F11, F7, F9, FAIM2, FBXO2,
FGA, FGB, FGL1, FTCD, GJB1, GLUD1, GNL1, GOT1, GPRC5B, GRINA, HAO1, HCN2, HDLBP, HGD, HGFAC, HNF4A, HPD, HPN, HPR, HPX, HSD17B6, IGSF8, ILRUN, INF2, ITIH1,
ITIH3, ITIH4, KCNJ10, KCNJ9, KIF1C, KIF5A, KLC2, KNG1, LDHD, LGI3, LSS, LYNX1, MAOB, MAP3K10, MAP4, MAPK8IP1, MAPRE3, MAT1A, MBL2, MEGF8, MINK1, MLXIPL, MST1, MTARC2, MTND4P20,
MTSS2, MYRF, NACC2, NCDN, NCS1, NDRG2, NFE2L1, NFIC, NGEF, NOMO1, NOMO2, NUCB1, OGDHL, ORM1, ORM2, PAH, PC, PCSK6, PCYT2, PDXK, PIP5K1C, PKD1, PLEKHB1, PLEKHM2, PLG,
PLXNB3, POR, PPFIA3, PRKAR1B, PROC, PRODH2, PTGDS, RAP1GAP, RP5-1187M17.10, RTKN, SAA4, SCAF1, SEC16B, SERPINA4, SERPINC1, SERPIND1, SERPINF2, SLC22A1, SLC22A7, SLC25A18, SLC25A23, SLC2A2, SLC38A3, SLC39A14, SLCO1B1,
SMG5, SORT1, SPTAN1, SPTBN1, SPTBN4, SYT7, TAOK2, TBC1D9B, TEF, TF, THRA, TJP2, TMEM63B, TMT1A, TOLLIP, TOM1L2, TPCN1, TPPP, UGT1A4, UGT2B4, UGT2B7, VTN, WBP2, YWHAG, ZC3H7B

Gene set: Optic atrophy 2
